Organism: Homo sapiens
Source: Harmonizome dataset Klijn et al., Nat. Biotechnol., 2015 Cell Line Gene Expression Profiles
Set type: cell line
Association: gene-cell line associations by differential expression of gene across cell lines
Measurement: gene expression by RNA-seq

High expression (675):
SLC9A7, CCS, PFN1, AP3M2, KCNC4, SH3KBP1, AFAP1, FBXO9, BCL9L, ZC3H12C, LINC01278, LOC100506257, XPO6, ALKBH8, GINS4, IKBKB, CBL, TRIM69, ERCC6, HERC2, SGMS1, TSR2, PTPN12, PGBD3, TNFAIP3,
CFL1, ARHGAP42, SPIN4, POLD3, SPAG7, TMEM234, DDIAS, KIAA0753, SERPINB8, DYSF, RBM26, ANKRD42, MUS81, USP31, CEP164, TPRA1, USP9X, BIRC2, CFAP184, KLC2, ABCG2, CASP4, HYLS1, RBM4, PREP,
ZPR1, RELA, CCDC93, MSANTD2, PACRGL, AMOTL1, PANX1, TRAF2, EIF1AD, PIP5K1C, CWC15, TFE3, PTBP2, OPHN1, XRRA1, APBB2, CDCP1, NPAS2, ACER3, SART1, HINT3, BBX, SLC35F2, GNL3L, ATP11A,
MED17, CNOT3, ABTB2, CEP295, KAT6A, DLX2, B4GALT6, FMNL3, MBNL2, TSPAN18, PROSER2-AS1, PDLIM5, GPAT4, IRAK2, WDR4, ZC3H12A, SEMA3A, KMT2A, CAMTA2, PCNX3, TRMT2B, RBM14-RBM4, FBXO27, SIRAL1, ICAM1,
DCBLD1, ZNF202, CUL5, RPS6KA3, SCYL1, SDC4, LOC646214, RDX, TLCD5, SMYD4, NAIF1, UBASH3B, SMG1, C2CD3, SLCO4A1, MB21D2, DCBLD2, AAK1, TPBG, CA5BP1, NEDD4L, EFHC1, CHEK1, CROCC, RAD54L,
TIRAP, CKAP2L, CWF19L2, NFKB1, KPNA4, THSD4, NFKB2, RBBP7, SOD2, EHBP1L1, TNIP1, APOO, TLR6, KIAA1549L, WDR1, AMER1, CDK16, BIRC3, SLC20A1, FEZ1, RUSC2, MAEA, CCDC82, ZBED11, FKRP,
DPP3, ITPRIP, HELZ2, ZNF611, LTBP3, PLK3, SUSD2, ETS1, PDE4B, TBC1D23, NCAPD3, CENPI, PRPF8, CYB5D1, UAP1, GSAP, TRAF3, NFE2L3, GOLGA7B, RPS6KA2, ATP2C1, MCM3, MYADM, SEMA3C, EGFR,
ZNF83, HYOU1, GPAT3, KDM2A, GTF2H1, LRRC8D, USP11, CLDN1, RNF167, FXR2, SLC30A6, PRPF40B, MYH15, TUBGCP3, TBC1D8, GRAMD1B, SLC2A6, AP3S1, DLGAP4, POLR2J3, SLC25A37, LRPAP1, FYRD1, SLCO4A1-AS1, ZNF865,
PLAUR, SF3B2, PACS1, ATG12, FBXL3, EPHA2, ELOVL5, UBE4A, NLRX1, ZNRD2, TMEM14A, ZNF845, CEBPB, BTBD8, MAP3K20, TMEM126A, AFAP1L2, IER3, RIPK4, RELB, RNF26, DDX60L, CABLES2, YAP1, ELF4,
UBE2S, LOC100507033, GOPC, CC2D1B, PRDM10, MED14, MALT1, UBA6, LOC100132240, CD44, MAP3K11, HPS5, DPAGT1, ACTR3, TMEM218, MAP3K20-AS1, HCG18, CLPB, TINAGL1, LRRC8C, LITATS1, DNTTIP1, TRIM28, USP43, CDC14A,
CRIM1, ATXN2L, PARN, NCOA7, NOCT, LOC100652897, PRPF31, ANKRD10-IT1, CTSW, NFRKB, USP28, FBXL2, PITPNM1, MIR4690, CXorf38, BTN2A1, TAPBP, POLR2J2, ZW10, CLCF1, BIVM, USP35, ABR, ZNF530, PCSK7,
NDUFS8, KSR1, SNX9, CEP135, RBM14, PSMD14, URGCP, MT2A, DNAJC3, SMPD4, PPP6R3, TRIM21, CLMP, ARCN1, KATNIP, TXNRD1, ADGRA3, CKAP2, RNF214, EFHD2, FHOD3, SNRNP200, METTL4, FUNDC1, GFI1,
DOHH, NAB1, TTC21B, UBE2H, AMOTL2, DSE, TSEN34, ARHGEF12, ROBO3, LOC100130428, ITPR3, BANF1, LILRB3, REXO1, TTPAL, ECD, NFKBIE, CLASP1, AGO3, SUGT1, AP5B1, TCIRG1, ASAP2, RNF121, EIF2AK2,
SFMBT1, GCNA, RSF1, CCN1, UBE2D4, VDAC3, STAG1, GBF1, CDK2AP2, CTTN, ROR1, PPRC1, SLC8B1, L3MBTL1, ARL13B, DZIP1L, KIFC3, BOD1L1, SBF2, IFIH1, PPP4R4, TEX30, PXN, NOMO2, LOC100652925,
FUCA1, TTC14, PDCD5, SRSF4, ACRV1, CLIP4, FHL1, RIGI, CFAP119, TMEM132A, IGFBP7, METTL16, TIPARP, GNA12, VCL, DNAAF3, HERC5, CFAP418, LOC100506486, CXCR5, ZFAND2A, LASP1NB, NIPA1, TRIM39, RPUSD4,
SCD5, CLCC1, NFKBIA, VDR, UXS1, ZNF160, SNORA18, FHL2, MRE11, WNT9A, CALHM2, AGO1, IFIT1, TTC27, DNMBP-AS1, PRCP, DOCK3, XRCC1, FANCL, EI24, ZC3H12B, CLSPN, CTNNAL1, NAA40, C11orf68,
LOC100506286, TFAP2A, SH2B3, HBEGF, SLC20A2, EED, NUDT13, KCTD13, UPK3BL1, TICAM1, PKD2, STIM1, UBE2M, DRC10, EIF5A2, BEGAIN, ALG11, NFATC2IP, ZNF776, RBM44, PHF12, SMURF2, COQ2, IL20RB, NPHP3-AS1,
IGHMBP2, DRAP1, LRATD2, LAMB3, POLR2A, RELT, IQSEC2, HHIPL2, ZNF638-IT1, UHRF1, C2CD2L, AKAP12, POGLUT3, PIGA, PHLDA2, TGOLN2, ITSN2, CAPRIN2, SPAG17, DNMBP, SNX21, KPNA3, MAP3K4, ALDH1A3, ARHGAP26,
LRCH3, EXOC1, TPD52L2, ZNF23, SRGAP1, TRIO, LRRFIP2, SPTB, SNORA40, VPS36, ANKFY1, ADM, LMLN, ITCH, DENND5A, POLB, TRIM59, PITPNA, CEP57, ZNF281, RAB1B, PXN-AS1, MYO1C, DDX3X, PMAIP1,
SMTN, PAAF1, PIP5K1A, LENG8, DDX10, NSD2, CRK, SERINC2, KLHL5, ITGA5, IGF2BP2, DCPS, ZNF587, TMEM165, IFI6, TMEM39B, APLP2, ATP2B1, HPCAL1, FOSL1, CSTF2, AMIGO2, FXYD5, CUL4A, TMEM120B,
CIP2A, PPP4R1, ZGPAT, NKAPD1, LAMC2, MNMIP1, VAMP2, STT3A, NAV3, PIH1D2, RHOF, ABCF1, ALG8, DHX16, CCDC15, UVRAG, PLOD2, CREBZF, INPP5K, CHST11, ZCCHC4, BCLAF3, DEPDC1, PABPC1L, PAFAH1B2,
BRMS1, QSER1, IL4R, UNC93B1, GRPEL1, WAPL, PPP2R1B, MICB, DTX2, ZRSR2, KHDC4, REEP3, MIR4691, GPR135, TLR1, ZFAND3, KANSL3, PTPN2, TNFAIP2, ERCC6L, IFT46, POLR2J4, GTF3C1, FLNA, PBDC1,
AHDC1, KIF1C, LOC100288123, STIL, CFAP69, EXT2, TAX1BP3, CCDC9B, THAP12, RNF169, TRAPPC10, TRAM2-AS1, PPFIA1, ITGAM, MAFK, BUB1, PTGES, SIM2, TGM2, GBP3, NFYC, ECHDC2, RAB11FIP2, NPAT, ZWINT,
C1orf216, GLMN, BCAR3, TRIM68, LINC00294, KCNIP4, HIVEP3, BTRC, AHR, SGO2, MAP7D2, PPIF, MIR4687, KCMF1, MYH9, EDRF1, TPM3P9, FAM193A, CCDC81, PTPRM, INE1, TRIP12, INTS4, MIR23AHG, PTP4A2,
RHOV, TIPARP-AS1, PCID2, FBXO48, TTC12, CACTIN, LRP8, ZNF584, SNORA25, TADA2B, SRCAP, HAS3, NUP153, ACTN1, RYK, GNAO1, ALG9, SIK2, SERPINB9, DIDO1, LOC100288162, TRNAU1AP, SMC1A, SLC46A3, KIF4A,
PHLDB2, SCAF1, ZNF808, OBI1, ZNF449, RASA2, MAFF, HERC6, RAD9A, ANXA3, LOC644961, KDM5C, CDC16, COL7A1, BATF2, NPHP3, PBX4, ENGASE, TNFRSF6B, SEC23IP, GSK3B, SNHG12, TTC31, ZNFX1, TRIM56,
LEMD2, STX4, QKI, CTSC, CDC42EP2, TRAPPC2B, PPP4R1L, ANKRD10, RAPGEF1, APLF, HMGN2P46, PNPLA2, PICALM, ERCC3, HSPBP1, DNAJC10, UBA1, ZFX, WDFY3, ENTPD7, SNIP1, LIG4, NF2, LOC100287896, ZNF329

Low expression (825):
UBXN8, LY6G5B, TMEM87A, H2AC20, SFXN1, LOC100289361, CSTF2T, SCD, NEU1, LOC100287015, SLC25A46, TSPAN31, RNR2, ZKSCAN8, TMEM183BP, SREBF1, SEC14L1P1, MT-TV, B2M, EIF3J, NUDT5, SPG11, RPGRIP1, MED9, TUBGCP5,
SCOC, SNHG29, CDNF, ALKBH3, ACRBP, ZKSCAN8P1, YIPF2, GDI2, BLOC1S6, TOP3A, GSTZ1, ZSWIM7, COX7A2L, LINC01530, STOML1, CCDC25, AGGF1, MT-ATP6, MAPK6, SLC38A9, FDFT1, TMEM183A, MT-ATP8, TMEM11, LEPROTL1,
MTREX, ATPAF2, GANC, WAS, MCEE, LOC649330, SNORD49B, SHMT1, PRPSAP2, LINC00667, STK16, ATP5F1C, DRG2, VWA8, LINC00938, MFAP1, FBXO8, EXOC3-AS1, LAMB2P1, LRRC57, TTC23, SARAF, PEBP1, FAHD1, RNF32-DT,
TOMM20L, LRRC75A, HMGCR, SF3B5, AFG2B, ZNF561-AS1, LOC643770, LINC00235, MIR555, TOMM20, CHFR, MMAB, SORD, SHC4, LOC100288842, STAC3, RAB18, DUT, UBE2C, SFT2D3, ZNF268, HAUS2, BSG, ZNF516, HNRNPCL1,
RIDA, THNSL1, FAM86B3P, MMP19, IQCN, GABPB1-IT1, EPC1, PATL2, TRAPPC11, C10orf143, ALG1L2, LCMT2, MT-CO2, ISCA1, GCGR, SMAD5-AS1, MEGF9, GPBP1, SLC31A1, SWT1, PAIP2, MT-TA, IDNK, AMACR, CASP3,
GSR, ACAD10, MAP3K1, ZNF286B, MIR4639, SEPHS1, GOLGA7, MTPAP, MYLIP, C1QTNF3-AMACR, SDHAF4, ZNF425, CLN8, FRG1, BLOC1S4, NRAS, C14orf93, NBAS, CERT1, KIAA0513, UNC79, EID1, ZNF140, KLHDC3, SEC24A,
SLC25A3, PLPP1, LOC100506248, DHRS7B, H4C3, CHCHD5, HIGD2A, UFSP2, IDH1-AS1, MIR4680, MIR423, FBH1, ADIPOR1, DHTKD1, CPPED1, LOC645405, MIR4720, MT-TF, MT-CO1, ITPA, ATP6V1B2, HMGCL, PRPF18, ZNF876P, PEX26,
STK11, JPH4, MIER3, MLLT10, WDR18, SERF2, SERINC4, CARF, USP22, GALR2, ALKBH5, VESTAR, GOLPH3, MPI, POLR2E, NAT1, GLT8D2, RPLP1, NDUFS4, MTIF3, EDC3, ACTR3B, API5, MIR4707, WAC,
YME1L1, GLRX5, H3C10, RDH12, SERF2-C15ORF63, LOC100506551, HMGCS1, ERICH1, TUBGCP4, MIR4315-1, CDKN2AIP, SOAT2, IDI1, SEC61A2, MAPKAPK5, ACSF3, RNA28S5, RBAKDN, NR4A2, ERP29, ACBD5, PDIA3P1, GON7, CDC123, EPM2AIP1,
MAGEF1, NSL1, MT-TN, GCSHP3, POLR1D, WASHC1, ZNF830, ELP3, TYW2, CACNA1I, NDUFS1, LOC646719, MYO1G, TMT1A, RPS6KL1, KAT14, TMEM8B, PXMP2, FHIT, SCARB1, ATP5PO, ZMYND8, FOXO3B, LOC643072, SHF,
RPP38-DT, FLCN, MRPL34, PEX39, NORAD, ECHDC1, PRIMPOL, EIF4EBP2, TPT1, WAC-AS1, PSKH1, MIR621, ETFRF1, TRAPPC13, BDH2, PSMG3-AS1, MGC16275, RPL3, NDUFAF2, BRICD5, DNASE1L2, ARL15, NRN1L, MCMDC2, IDH1,
GUK1, MPLKIP, MTRNR2L1, MIR1282, MT-TD, CA14, MSRB2, SMARCA4, PAQR6, BCDIN3D, RMND5B, H2BC13, HSPA14, DPM2, TATDN3, NSUN6, ACSL3, XKR9, C12orf57, FOXN3-AS1, LOC100289495, ASH1L, ASH1L-AS1, USP50, VPS39,
PIGL, FAM87B, SMDT1, M1AP, ANKRD16, CCDC106, LOC100507316, GAA, WEE2-AS1, ACKR2, ZNF106, ARL5B, NACA2, ACP5, LOC648771, C19orf38, CCNB1IP1, DNAJC12, VGLL4, MEIOB, BCAN, B9D1, DCTN6, NT5M, TRIM35,
LOC100507217, DNAJC27-AS1, DKFZP586I1420, UPF2, TAF7, C1orf162, ANKRD46, RALA, HAUS4, MIER2, ZSCAN29, PDIA3, ZNF815P, PRICKLE2, RNF138P1, WDR37, FBXW8, LYSET, LINC01003, GNRH2, MVK, SENP8, MORF4L1, NRSN2-AS1, PGD,
IDI2-AS1, LOC100129534, IL17RE, MACROH2A1, AGPAT5, KIF13B, LOC145837, MYH3, RPP38, COPS3, CDC34, HACL2, SMCR8, AUTS2, CACNB2, MRPL44, TRAF3IP3, EXOC3L1, ILF3-DT, LOC646999, ASB13, GNG7, NHLRC3, PRAF2, ABI3BP,
CELF3, NUDT4B, MVB12A, LOC100506083, PINX1, CLTRN, USE1, ABHD4, LOC400099, DPM3, NAA16, CNTLN, URB1-DT, RN7SL1, FES, EEF1B2, HDDC3, COG4, LINC00467, RASA3, LRRC37A4P, SLC2A5, H2AC17, SLU7, DGLUCY,
PGLS, SRBD1, NNT-AS1, PIK3R2, SLC44A4, AKAP10, DCTN2, RWDD4, AKAP3, METTL23, GHRL, LARGE1, FASN, ALG5, R3HDM4, PABPC3, NCBP2AS2, SLC11A1, EEIG1, BNIPL, CDKN1B, SPTSSA, NUCKS1, TTI2, NUP50-DT,
ZNF596, TTLL12, LOC100506639, NDUFB5, PRUNE1, DHX29, CEP44, KCTD3, TPGS1, HADHA, SMARCD3, ASAH1, ARHGAP30, SREBF2, ENTPD3-AS1, TXN2, GOLM2, FAM227B, UBR1, COMMD3, UXT-AS1, FCGBP, ZNF652, WRN, ITGA7,
PPP6C, FOXK2, RCC2, GMPR2, LOXL3, C8orf33, RPS23, TMEM253, EID2, FKBP7, SERINC5, EEF1AKMT1, SEC11A, TBCC, MLYCD, CHIC1, PTMA, MT-TT, HAGHL, VRK3, STX6, GPR108, NDUFA10, SLC36A1, MFAP4,
MMP11, SLC25A42, C11orf16, RDH13, MT-TS1, MASTL, CAPN3, C5, RPL36, HEXA-AS1, ZNF175, ENKUR, MMUT, LNX1, CCNY, METTL25B, ZFP90, ELF1, POU6F1, KCNAB1, JMJD4, CISH, H2BC21, RPL23AP53, BLOC1S1-RDH5,
MRPL10, RTN4IP1, TMEM208, BAG1, AGA, LINC00852, CYP4V2, LTK, NNT, ABITRAM, S1PR2, MEIS3, PIANP, NAGLU, EIF3J-DT, LOC100132356, FBXO24, VPS25, LOC100289098, RAB3GAP2, ARPIN-AP3S2, C6orf120, PHETA2, PYM1, LINC00324,
ANKRA2, AACS, SLC27A3, RPP25L, TMEM18, IFT74, TMOD4, SYCE2, PPM1D, MAML1, IL17RB, SRD5A1, NIPSNAP1, TIMM17A, TAF1A-AS1, PANK3, SLC38A5, ZNF714, MEX3A, ZSCAN16-AS1, PFKFB1, DCP1B, TRAF7, MSI2, LINC01144,
COG3, CLDND2, FLJ44635, MRPS18A, NR1H3, IREB2, LOC100131347, LDHD, SRPK3, SNX16, MT-TE, ZNF624, OCEL1, MID1IP1, CASKIN1, SUB1, LOC284600, GPD1, H2BC17, PYCR1, DECR1, PHKA2-AS1, PDSS1, PSPC1, MAPDA,
RGS3, LOC100130093, GTF2E2, IMP3, CATSPERE, MTRNR2L2, RETREG2, DCTD, AMMECR1, ALDH6A1, PFKM, RFXANK, TMBIM4, KBTBD6, MLH1, GJD3, PPP2R2A, MPC2, SDSL, LOC100147773, GNRHR2, PCOLCE-AS1, SPOP, TRIM72, H2AC15,
LOC100506804, BCDIN3D-AS1, MSL1, SNORD65, GET3, LRP4-AS1, CCDC43, PNPO, C2, ACAP3, MIR3654, CAT, MOCS2, TRIAP1, POLR3GL, PITRM1-AS1, RPL10A, CTDSPL2, ABHD12, PTPN7, SLC13A3, RDH5, INTS9, FBXL22, LONP1,
ATP6V1G1, TBX21, SIGMAR1, WDR38, UXT, UFSP1, GHRLOS, SARNP, UNC5CL, RBM17, OARD1, FAM86HP, NUDT18, C20orf144, PCK2, SIRT4, MED4, ARHGEF10, ZNF619, TAF11, SOX4, DCAF12, TPTE2P5, TNS1, SAP30,
MT-ND6, SLC25A15, NDUFAF6, CFAP96, ZNF485, SNORA84, ACTA1, CCDC51, BAHD1, ELMOD2, AP3S2, ZMYND11, WBP11P1, TOB1-AS1, ZNF286A, BCAT2, LOC100507554, SMIM14, SPRYD4, VPS45, PDCD4, YIPF3, FOXN3, ATF7IP, PHYKPL,
LRP2BP, LINC01560, BAZ2B, DNAJC21, HMBOX1, ST6GALNAC6, MED16, PGGT1B, BICDL3P, ZNF627, PTP4A3, MIR3651, BLOC1S1, TOMM6, TTC32, HYAL1, MT-TI, GSE1, GRK4, DPY19L3, SNN, MYL5, TRERF1, CFAP97, PRSS54,
DBI, KAZALD1, ZEB1-AS1, RPL22, SNF8, PET117, NACA4P, PPM1B, LMBRD2, ASF1A, ALG14, H1-4, NCOR1, PODNL1, MICOS10, DHCR24, UFL1, NEK9, DLEC1, NT5DC2, MMAA, UBE2V2, LINC01023, CAMLG, GTSE1-DT,
ADAMTS4, CNOT7, SNHG5, EXOSC6, NDFIP1, FOXO4, ST7-OT4, PCM1, USP25, FDPS, INPP5J, CPT2, TMEM198B, EBP, CSNK1A1, PEMT, PLPBP, ID2-AS1, DAZAP2, POLRMT, STAB1, ITGB7, GTF2IRD1, CIAPIN1, BPNT1,
RPEL1, MT-TQ, CLHC1, GDF11, ETFB, ZNF79, ZRANB3, WRAP73, SWSAP1, DUS1L, BBLN, UCHL5, CFAP263, ERCC6L2-AS1, LOC100507634, H6PD, LOC100506730, BRK1, TIGD1, GOLGA6L5P, MRPS14, KCTD9, RTF1, EIF4ENIF1, C21orf91-OT1,
SLC2A12, TMEM86A, GTF3A, VPS37D, SCYL3, HACD3, COPS8, TAP1, MRPS21, PPIP5K1, COX6C, SNORA31, LOC100507291, PDCD4-AS1, TM2D2, TAF3, CBFB, SEC61B, MAT2B, ABI1, NRXN2, TPST2, SELENBP1, ATP6V0A2, SLC25A4,
ASIC3, NFATC1, DCTN5, ALX3, PSPH, CIMAP2, MEF2A, ABCA1, ARSK, SMIM30, GGCT, NRL, LPCAT1, UQCC4, C1orf56, COX5A, GRIN3A, ZNRF1, RASIP1, PKD1L3, GPALPP1, MGARP, RDH11, LRSAM1, HLCS

Gene list: HCC366
